Disease: thyroid hormone resistance, generalized, autosomal dominant
Species: Homo sapiens
Database: GenCC gene-disease validity submissions
Identifier: MONDO:0008569

Genes (1):
- THRB (thyroid hormone receptor beta): strong (autosomal dominant, Labcorp Genetics (formerly Invitae)) PMID:15860414; strong (semidominant, PanelApp Australia) PMID:25135573 PMID:31590893
